Organism: Homo sapiens
Source: GenCC gene-disease validity submissions

Genes (1):
- TLR5 (toll like receptor 5): limited (unknown, ClinGen) PMID:16027372 PMID:17516623

Disease: systemic lupus erythematosus, susceptibility to, 1
Identifier: MONDO:0011138
